GO term: SRP-dependent cotranslational protein targeting to membrane, signal sequence recognition
Species: Arabidopsis thaliana
Database: Gene Ontology annotations
Description: The process in which SRP binds to the signal peptide in a nascent protein, causing protein elongation to pause, during cotranslational membrane targeting.
Identifier: GO:0006617
Synonyms: signal sequence recognition during SRP-dependent cotranslational protein targeting to membrane; SRP-dependent cotranslational membrane targeting, signal sequence recognition; SRP-dependent cotranslational protein-membrane targeting, signal sequence recognition
Parent terms: is a protein-containing complex assembly; part of SRP-dependent cotranslational protein targeting to membrane
Aspect: biological process
Evidence codes: IBA biological aspect of ancestor; IEA electronic annotation

Genes annotated directly (2):
- AT1G48160 (signal recognition particle 19 kDa protein, putative / SRP19): involved in, IBA
- AT1G15405 (ncRNA): involved in, IEA
